BAY_897
Homo sapiens, Probes & Drugs

Targets (6):
- SIGMAR1 (sigma receptor chaperone 1): biochemical pActivity 5.62
- HTR2A (5-hydroxytryptamine receptor 2A): biochemical pActivity 5.43
- HTR2B (5-hydroxytryptamine receptor 2B): biochemical pActivity 5.28
- HTR2C (5-hydroxytryptamine receptor 2C): biochemical pActivity 5.96
- TMEM97 (transmembrane protein 97): biochemical pActivity 6.17
- OPRK1 (opioid receptor kappa 1): biochemical pActivity 5.5
